Organism: Caenorhabditis elegans
Source: WormEnrichr library GO Cellular Component 2018
Set type: genes annotated to a Gene Ontology cellular component

Genes (21):
- tmed-1 (GOLD domain-containing protein)
- tmed-12 (GOLD domain-containing protein)
- uso-1 (Uso1_p115_head domain-containing protein)
- ile-2 (L-type lectin-like domain-containing protein)
- sec-22 (Vesicle-trafficking protein SEC22b)
- tmed-10 (GOLD domain-containing protein)
- tmed-4 (GOLD domain-containing protein)
- memb-2 (Golgi SNAP receptor complex member 2)
- sel-9 (Suppressor/enhancer of lin-12 protein 9)
- C26C6.9 (GOLD domain-containing protein)
- ile-1 (L-type lectin-like domain-containing protein)
- tmed-13 (GOLD domain-containing protein)
- tmed-3 (GOLD domain-containing protein)
- sec-16A.1 (Protein transport protein sec-16A.1)
- vti-1 (t-SNARE coiled-coil homology domain-containing protein)
- memb-1 (Golgi SNAP receptor complex member 2 homolog memb-1)
- yif-1 (Protein YIF1)
- ergi-2 (Endoplasmic reticulum-Golgi intermediate compartment protein 2)
- sec-16A.2 (Protein transport protein sec16)
- ergi-3 (Endoplasmic reticulum-Golgi intermediate compartment protein 3)
- W09G3.8 (Immediate early response 3-interacting protein 1)

Set: COPII-coated ER to Golgi transport vesicle (GO:0030134)
